# ring canal

Organism: Drosophila melanogaster
Source: FlyBase phenotype annotations (phenotypic class, or the anatomical structure affected)

Cytoplasmic bridge that connects the male or female germline cells in a 16-cell cyst.

Genes whose perturbation gives this phenotype (17):
- aurB (aurora B): aurB<1689> PMID:23948252
- cacahuete: cacahuete<48.1> (germline clone) PMID:23450845
- CG32022 (uncharacterized protein): CG32022<13P2> (germline clone) PMID:24531791
- chb (chromosome bows): chb<6> (oogenesis) PMID:12538517
- Dg (Dystroglycan): Dg<323> (germline clone) PMID:12441301
- glob1 (globin 1): glob1<KG06649> (germline clone) PMID:27503269
- hfp (half pint): hfp<13> PMID:11879639
- Mbs (Myosin binding subunit): Mbs<03802> (germline clone) PMID:20542024; Mbs<2-199> PMID:20542024; Mbs<03802> PMID:20542024
- me31B (maternal expression at 31B): me31B<Δ2> (germline clone) PMID:11546740; me31B<Δ1> (germline clone) PMID:11546740
- Msp300 (Muscle-specific protein 300 kDa): Msp300<sz75> (germline clone, maternal effect) PMID:16337624
- Myt1 (Myt1): Myt1<1> (adult stage, male) PMID:27170181
- Pi4KIIIalpha (Phosphatidylinositol 4-kinase III alpha): Pi4KIIIα<Δ123> (germline clone) PMID:24413170
- polo (polo): polo<1> (spermatogenesis) PMID:9813088
- Pxt (Peroxinectin-like): Pxt<f01000> PMID:18216169
- Sec5 (Secretory 5): Sec5<E13> (germline clone) PMID:14681190
- slmb (supernumerary limbs): slmb<unspecified> (germline clone, increased number) PMID:15857915
- Ykt6 (YKT6 v-SNARE): Ykt6<C> (germline clone) PMID:34856414

Further genes annotated to more specific terms (49):
WASp, cher, l(3)68.43, tra, EcR, tsr, kel, qua, Dlic, Arp3, BicD, pigs, Pen, Arpc1, Cortactin, ct, egl, bru1, mr, chic, shg, sn, Sec6, Btk, Cul3,
sqh, pum, cta, pcs, asp, Hecw, SCAR, par-1, Rho1, capu, otu, fs(1)100, hts, Rab11, qm, dock, Mrtf, rin, Klp3A, Src64B, Rok, flw, nesd, arm

Identifier: FBbt:00005409
Parent terms: is a cell component; part of gonad
Child terms with annotated genes: nurse cell ring canal (50); spermatocyte ring canal (6)
